Gene list: impaired olfaction
Species: Mus musculus (genes given as human orthologs)
Database: Harmonizome dataset MPO Gene-Phenotype Associations
Link: http://www.informatics.jax.org/searches/Phat.cgi?id=MP:0008544
Set type: phenotype
Association: gene-phenotype associations from phenotyping studies of knockout mice
Measurement: association by various assays depending on phenotype

Genes (18):
NPC1, GFY, TTC8, BBS1, H2BC11, ADH7, SLC18A2, NXNL2, NLGN3, TERT, SLC24A4, ADCY3, APOE, PTPRS, MAGEL2, CHRNA7, GJB4, ATP6V0A4
